Organism: Homo sapiens
Source: Human Phenotype Ontology gene annotations

Genes with this phenotype in their diseases (7):
- CASP10 (caspase 10): Autoimmune lymphoproliferative syndrome (ORPHA:3261, occasional)
- COG6 (component of oligomeric golgi complex 6): COG6-congenital disorder of glycosylation (OMIM:614576, 1/10)
- FAS (Fas cell surface death receptor): Autoimmune lymphoproliferative syndrome (ORPHA:3261, occasional)
- FASLG (Fas ligand): Autoimmune lymphoproliferative syndrome (ORPHA:3261, occasional)
- IL2RA (interleukin 2 receptor subunit alpha): immunodeficiency due to CD25 deficiency (OMIM:606367, 1/1)
- MAGT1 (magnesium transporter 1): X-linked immunodeficiency with magnesium defect, Epstein-Barr virus infection and neoplasia (OMIM:300853)
- WAS (WASP actin nucleation promoting factor): Wiskott-Aldrich syndrome (OMIM:301000)

Further genes annotated to more specific terms (10):
- ZAP70 (zeta chain of T cell receptor associated protein kinase 70)
- IGHG2 (immunoglobulin heavy constant gamma 2 (G2m marker))
- CR2 (complement C3d receptor 2)
- CBLB (Cbl proto-oncogene B)
- TOP2B (DNA topoisomerase II beta)
- CTPS1 (CTP synthase 1)
- IGKC (immunoglobulin kappa constant)
- TNFRSF9 (TNF receptor superfamily member 9)
- CD81 (CD81 molecule)
- PIK3CD (phosphatidylinositol-4,5-bisphosphate 3-kinase catalytic subunit delta)

Phenotype: Decreased specific anti-polysaccharide antibody concentration
The presence of normal overall immunoglobulin levels with deficiency of specific immunoglobulins directed against bacterial polysaccharides.
Identifier: HP:0002848
Synonyms: Depressed antibody response to polysaccharide antigens; Low specific anti-polysaccharide antibody titer; Specific anti-polysaccharide antibody deficiency
Parent terms: is a Impaired specific antibody response
Child terms with annotated genes: Decreased circulating specific pneumococcal antibody concentration (10)
